GO term: pronephros development
Species: Mus musculus
Database: Gene Ontology annotations
Description: The process whose specific outcome is the progression of the pronephros over time, from its formation to the mature structure. In mammals, the pronephros is the first of the three embryonic kidneys to be established and exists only transiently. In lower vertebrates such as fish and amphibia, the pronephros is the fully functional embryonic kidney and is indispensable for larval life.
Identifier: GO:0048793
Synonyms: pronephric kidney development
Parent terms: is a kidney development
Child terms with annotated genes: pronephric field specification (2); pronephric nephron development (2); pronephros morphogenesis (1)
Aspect: biological process
Evidence codes: IBA biological aspect of ancestor; IEA electronic annotation; IEP expression pattern; IMP mutant phenotype; ISO sequence orthology; ISS sequence or structural similarity

Genes annotated directly (7):
- Cep290 (centrosomal protein 290): involved in, ISS
- Hnf1b (HNF1 homeobox B): involved in, IEA; ISO
- Lhx1 (LIM homeobox protein 1): involved in, IEP PMID:7909549
- Osr1 (odd-skipped related transcription factor 1): involved in, ISS; IBA; IEA; ISO
- Osr2 (odd-skipped related 2): involved in, IMP PMID:21281489; IBA
- Pax2 (paired box 2): involved in, IMP PMID:12435636
- Pax8 (paired box 8): involved in, IMP PMID:12435636

Further genes annotated to more specific terms (1):
Sec61a1
